# ERMES complex

Organism: Aspergillus nidulans FGSC A4
Source: Gene Ontology annotations
Aspect: cellular component
Evidence codes: IBA biological aspect of ancestor; IEA electronic annotation

A protein complex that links the endoplasmic reticulum with mitochondria and may have a role in promoting exchange of calcium and phospholipids between the two organelles.

Genes annotated directly (1):
- gem1 (ERMES complex Ca(2+)-binding regulatory GTPase GEM1): part of, IEA

Genes annotated directly: part of, IBA; IEA (4):
- mdm12 (ERMES complex subunit MDM12)
- mdm34
- mdmB (protein mdmB)
- mmm1 (ERMES complex subunit MMM1)

Identifier: GO:0032865
Synonyms: ER-mitochondria encounter structure; Mdm10/Mdm12/Mmm1 complex; mitochore; MMM1 complex
Parent terms: is a outer mitochondrial membrane protein complex; is a endoplasmic reticulum protein-containing complex; part of mitochondria-associated endoplasmic reticulum membrane contact site
